Hearing loss central
Homo sapiens, miEAA, MNDR precursor

microRNAs (4):
hsa-mir-182, hsa-mir-183, hsa-mir-34a, hsa-mir-96
